# Y-linked deafness 2

Organism: Drosophila melanogaster
Source: Alliance of Genome Resources disease annotations
Evidence codes: IEA electronic annotation

A Y-linked deafness characterized by male-limited bilateral progressive sensorineural hearing loss of variable severity, with onset in the third to fifth decades of life that has material basis in mutation in the TBL1Y gene on chromosome Yp11.2.

Associated genes (1):
- ebi (ebi): implicated via orthology, IEA based on TBL1Y (Hsa)

Identifier: DOID:0111758
Synonyms: DFNY2; TBL1Y-RELATED CONDITION
Parent terms: is a Y-linked deafness
